Compounds and their targets, DGIdb
Organism: Homo sapiens

SBS-1000: INS (TTD)
OI362GT: INS (TTD)
PC-DAC:Insulin: INS (TTD)
IBC-VS01: INS (TTD)
Insulin-glargine: INS (TTD)
MER-3001: INS (TTD)
SAR342434: INS (TTD)
LY2963016: INS (TTD)
NNC-0123-0000-0338: INS (TTD)
Insulin-aspart: INS (TTD)
SAR-161271: INS (TTD)
OI287GT: INS (TTD)
INULIN: INS (TTD)
INSULIN SUSP ISOPHANE RECOMBINANT HUMAN: INS (TTD); INSR (agonist; ChEMBL)
INSULIN SUSP PROTAMINE ZINC BEEF/PORK: INS (TTD); INSR (agonist; ChEMBL)
INSULIN ZINC SUSP RECOMBINANT HUMAN: INS (TTD); INSR (agonist; ChEMBL)
NP-01: INSR (TTD)
TAK-379: INSR (TTD)
NN5401: INSR (TTD)
Insulin-glulisine: INSR (TTD)
Ryzodeq: INSR (TTD)
NN-1218: INSR (TTD)
AGT-182: INSR (TTD)
RECOMBINANT HUMAN KALLIKREIN-1: INSR (TTD)
Human neutral insulin: INSR (TTD)
EGS-21: INSR (TTD)
INSULIN SENSITIZER S-707106: INSR (TTD)
METFORMIN GLYCINATE: INSR (TTD)
ISF-402: INSR (TTD)
Insulin oral sublingual: INSR (TTD)
DM-71: INSR (TTD)
Insulin-lispro: INSR (TTD)
Insulin transdermal: INSR (TTD)
Metformin arginine-hemisuccinimide: INSR (TTD)
DM-99: INSR (TTD)
Insulin Lyspro recombinant: INSR (TTD)
Insulin recombinant: INSR (TTD)
MSDC-0602: INSR (TTD)
Meglitinides: INSR (TTD); DRD2 (TTD)
NN1952: INSR (TdgClinicalTrial)
